# ST8SIA2

Organism: Homo sapiens
Source: miEAA, miRTarBase mature

microRNAs (1):
hsa-miR-26b-5p
